GO term: glyoxylate catabolic process
Species: Saccharomyces cerevisiae S288C
Database: Gene Ontology annotations
Description: The chemical reactions and pathways resulting in the breakdown of glyoxylate, the anion of glyoxylic acid, HOC-COOH.
Identifier: GO:0009436
Synonyms: glyoxylate breakdown; glyoxylate catabolism; glyoxylate degradation
Parent terms: is a aldehyde catabolic process; is a glyoxylate metabolic process; is a monocarboxylic acid catabolic process
Aspect: biological process
Evidence codes: IBA biological aspect of ancestor; IMP mutant phenotype

Genes annotated directly (2):
- GOR1 (glyoxylate reductase): involved in, IMP PMID:17173333
- AGX1 (alanine--glyoxylate transaminase): involved in, IBA
